sodium channel inhibitor activity
Canis lupus familiaris, Gene Ontology annotations

Binds to and stops, prevents, or reduces the activity of a sodium channel.

Identifier: GO:0019871
Parent terms: is a ion channel inhibitor activity; is a sodium channel regulator activity
Aspect: molecular function
Evidence codes: IBA biological aspect of ancestor; IEA electronic annotation

Genes annotated directly (4):
- SCN3B (sodium voltage-gated channel beta subunit 3): enables, IBA; IEA
- SCN1B (sodium voltage-gated channel beta subunit 1): enables, IEA
- NEDD4L (NEDD4 like E3 ubiquitin protein ligase): enables, IBA; IEA
- NEDD4 (NEDD4 E3 ubiquitin protein ligase): enables, IBA; IEA
